Organism: Mus musculus (genes given as human orthologs)
Source: Harmonizome dataset Allen Brain Atlas Adult Mouse Brain Tissue Gene Expression Profiles
Set type: tissue
Association: gene-tissue associations by differential expression of gene across tissues
Measurement: gene expression by in situ hybridization

High expression (344):
GNG2, GNB4, PRSS12, IFNK, GALNT14, B3GNT2, TPPP2, HS3ST2, OPRK1, IGSF21, BMP8A, CYLD, CLDN17, GPR155, LRFN2, TMEM247, PDGFA, ADAM10, CLRN1, ADD1, ELP6, PDE7B, ANKRA2, SDK1, XKR7,
ANKEF1, PON3, LNX1, SSBP3, RMND5B, TYROBP, GXYLT2, GNAO1, GPATCH1, NTNG2, VIPAS39, C12orf71, SPPL2C, WSB2, SHB, CYB5A, WARS2, PDRG1, TMC2, SH3GL3, ISLR2, MINDY2, P4HA1, HSBP1, INSIG2,
MALSU1, MUC20, SYNDIG1L, B3GALT2, LRRK2, CLIC5, METTL13, KRT80, CCKBR, RTN4RL2, OR7C1, E2F3, PADI1, LRRIQ1, OTC, HACE1, SREBF2, GCNT2, PKN1, ZNF830, AP3S1, PPFIA3, ST14, TPD52, RARB,
NAGK, SYT12, GALNT2, BLZF1, BMP3, KREMEN1, CAV2, MMADHC, KCNMB4, PTPRU, TCTN3, ASIC4, SLC35F3, GPD2, KCNK2, STK32C, VOPP1, LUZP2, CACNB1, NGEF, NANOS2, YWHAB, GBP5, HOXD13, MICAL1,
MYCT1, NPEPL1, PPP6C, KIAA1217, MICU1, CPLX3, CTCF, PPP1CA, MLF2, PRSS22, GIPR, SERINC4, RTN1, DLGAP3, GAS2L3, CIT, PDLIM1, PADI3, TFEC, DUT, CWH43, CASK, PIK3R5, KIAA0319, JCAD,
ITGA7, SLC25A14, GRINA, PRPF39, PRKCI, GPR21, PTGS1, SLC41A2, CSNK2A1, NPHP4, ACER1, TRAF4, VPS8, ZNF668, LYPD8, STXBP5, TXNDC15, RGS12, BRD7, FHL2, RTN4, TPM3, RIGI, CD47, POLR2K,
SLC25A44, CALN1, PRADC1, TMEM50A, POU5F2, OR1S1, RASD2, PPP1R12A, COCH, LSM14B, UTP4, HGFAC, ABI2, CDK15, GNB5, SNRPB2, LRRC66, DNTTIP2, COL20A1, CCR10, PRKAG1, PHF14, NPTX1, PHACTR1, DNAH14,
PDIA5, ATOH8, MED22, TRPV2, SAMD4B, INSYN1, TRPM8, KCTD10, DOK5, SRR, FDXACB1, MTA1, FYRD1, HAAO, OCRL, RNF167, IVNS1ABP, SATB2, NFYA, GSTK1, WNT11, ENTPD5, ADORA2B, NTRK3, ARPC3,
ERCC1, FBXL3, POMK, GFRA2, UTP25, CLSPN, DISC1, CDIPT, YPEL3, CDH13, LYPLA2, TLE4, GPR158, E2F7, POLA2, PROKR1, SLITRK5, NDST1, CHRND, CELA2A, OR11L1, RECQL4, PDE1A, INS, SF3B5,
DUS4L, JAZF1, CIPC, EPN2, BCDIN3D, DDX19B, AMZ1, IHO1, CDPF1, RAC1, PSMB10, TMEM256, SGTB, PPP1R35, TP53INP1, RUNX3, ATP6V0D1, SERPINA9, FOXN4, MRPL44, ECD, FNTB, SH2D5, PJA2, PPID,
PRRC1, NUSAP1, WDR4, STMN1, MBD3, ACTN1, DMXL2, BACE1, GPRIN3, DUSP3, AKAP6, PAX4, SERTAD2, C11orf97, AGER, RRM2, CCL21, ST3GAL1, PSMD7, OAZ3, RUFY4, DRD1, NDFIP2, ERICH6, BLNK,
CCN2, DYNLT5, ROM1, RUNX2, ILF2, ACTG1, ACVR1C, MERTK, EFNA1, AGA, RNF151, RAB7A, UBN1, CWC25, ZSWIM6, SYNPR, LPCAT3, NBEA, UPK1A, TMEM121B, CCDC54, SPG11, HTR2A, SEMA4F, PIWIL1,
DOLPP1, NPM2, RAB26, SNX18, FBXO45, IFT56, TBC1D24, OR4M1, COL24A1, ROCK2, ATP5MF-PTCD1, MAN2B1, DDA1, RXFP1, AKIRIN1, SEL1L, BBIP1, SH3RF2, NETO2, TBR1, GPBAR1, FANCD2, MSTN, ZNF366, MYOG,
KCNRG, BRPF3, UBE2Q1, ZNF697, GRIK5, SORBS2, GTPBP2, CACNA1B, NMT2, RNF138, AFG1L, HIVEP1, ACKR3, PIP4K2C, PKDREJ, IRF2BP1, CHST1, LDAF1, CRACR2A

Low expression (420):
SGCG DPT HAL PGBDF SECTM1 TESPA1 NRXN1 KCNJ16 DNAH5 CDH3 TMEM41A LGALS3BP KNDC1 MGMT IL27RA STX18 PIGG IVD SLC13A3 CAPRIN2 PIP4P1 OR51E1 TSPAN8 TMEM106C TMPRSS11F
TMEM145 VAMP1 SLC16A3 AGBL1 SNX22 RTEL1 ITGA2 TIE1 RNF212 TEX26 TEX11 ABHD11 DDX55 FAM168B PPP1R3B HHAT XAB2 MC3R HENMT1 DNAH7 MROH7 HCN4 CREB3L1 POU2AF3 PKD2L1
BLOC1S4 CCDC92 PACSIN2 LAPTM4A ALPK3 WNT6 PPIB CFD CLDN4 NUBPL GJB6 NBEAL2 MRAP2 SMTN IQSEC1 CLDND2 ARMH1 ORC5 ZNF608 FNBP1 SYCE2 ARHGAP12 TTC4 SNTB1 SLC29A4
DNAJC27 PBXIP1 SERP1 HYCC2 TCAF2 PRRX2 MOGAT1 CES4A SLC2A4 FAU RERE PDIA6 OR51A7 STAT3 TUBE1 HEMK1 RASSF4 WNT2B GTPBP10 MXRA8 CEP41 PAFAH1B3 KAT5 CRLF2 ELL3
MAP3K20 TAS2R13 KDF1 FAM193A ZCRB1 CFAP300 YARS1 SPTSSB C1QB SPINK8 NUDT4 MFSD6L CMAS ZXDC UNC13C OR2C1 EPO TSPAN6 RIT2 HYLS1 ICMT ZNF566 NDRG3 PRSS36 TTC34
DENND1B ADGB IZUMO3 DPYSL2 TRIM56 TEAD1 FCHSD2 NIPAL1 MTM1 ARPC2 AVP SHD FAM124B RPS7 GLI2 MPLKIP HDC PODXL2 RANBP10 GUCY2F GRHPR MLF1 GGACT DNAH11 CARMIL3
ODF2 BIK FGG POU4F1 RING1 ZBTB49 LNPEP MAVS PDIK1L DISP2 KDM2B SLC23A3 TRIM42 WBP2NL CCND3 CASP8 C4orf17 KIAA0040 CCL25 FAM89B SLC38A2 KCNE3 PRXL2B SDSL DYNC2H1
KCTD8 PCYT1A TIFA PARVA SFRP2 ERMARD EFEMP1 SPECC1 CABYR CRPPA TTC38 PIEZO1 SLC39A13 ANTKMT ANTXRL SLC39A12 WDR5B UPK3B NRN1L NPR1 WDR31 SCN7A DLX5 CRYBG1 ATP1B2
ODF4 ARHGAP6 MASP2 TINAGL1 PREX2 C5 AHCYL2 FN1 HDHD2 ADGRV1 CTIF CTSW CXCL6 JUN HLX EFEMP2 SMOC1 PHF2 CAMK2D SLC66A2 USP40 MEX3C TRIM28 CHTF18 FLT1
PIGT CSRP2 NOL7 GFRAL GFAP TIMP2 DYDC1 LYSMD3 SERPINF1 GPSM3 BEX3 PGGT1B PDE6C GALE ZFP91 TMEM225 RFT1 SIL1 PRPF38B GCNT3 PALM2AKAP2 CRYGN GPRC5B ATP6V1B2 SPARCL1
ZNF467 DDX47 SLC25A45 TES MRPS11 IGF2 PYGB TXLNG DGCR2 C16orf54 PLEKHA8 PSTPIP1 CDH22 GJD4 ATP1A2 ZNF24 SLC4A9 SHC1 LRIG1 DPPA4 RNF170 ITGB5 ANKRD33 MMP3 SLC17A2
BCAN ZFP30 TNNI3K TFCP2 FOXL1 OASL PTGDS NEMP1 FILIP1L NLRP12 SCARB1 GRAP CDC7 PCNX3 MARCHF8 MRGPRX4 ETNPPL TOMM40L C2 SMG1 LPIN1 MAGED2 ZYG11A CLUH P2RX5
TARS1 TMX4 HEPACAM2 STK36 LAMP1 TMEM45B CUBN GLUL MPI CDH23 MTOR MACROH2A2 EIF1B SPARC MT-ND3 SETD1A USP8 SYAP1 CYP2C8 UGT3A1 DDX60 CCDC180 C1QL2 SMC1A S100A3
PTPRCAP AQP4 STAT1 VARS1 MTNAP1 SLC22A8 SPR CDHR4 ZNF205 PRUNE2 PLCE1 ADCY8 SLC5A2 UCK1 TNRC6A ILDR1 PRKCSH STON1 CLIC3 STPG4 GJA1 FBXL13 CADPS PIM3 F11
LMTK1 P2RX6 HTR2B PLA2G12A UBA2 VCP ODAD1 RNF115 TMX1 ADCYAP1 ERAS RAB3GAP2 SLC11A2 CMTM8 TREML2 MUC6 TLCD3B FRRS1 UQCRFS1 ZDHHC12 ARFIP1 RIPPLY2 GDF11 UPK1B MFNG
VPREB3 STIP1 OR1J1 CLK1 MTHFS ATP13A2 MED12L MRPS15 B3GALNT2 ELAVL3 YPEL4 NEFH FBXO41 OR7C2 ITGA6 CPLANE1 PNPLA3 PLA2G7 GRM6 HORMAD1 LYRM1 KATNB1 TOM1L2 TAF4B MAGEH1
SYTL3 MCC CDC73 ANXA5 RANBP1 TCF19 TAF15 PARP2 ATP13A4 CEP164 ARL5A BAZ2A PAPLN OR51S1 SLC25A10 CBLN4 EPB41L3 MAOA ALDOC ODF1

Gene list: intermediate stratum of LPrP
